# leading strand elongation

Organism: Xenopus tropicalis
Source: Gene Ontology annotations
Aspect: biological process
Evidence codes: IBA biological aspect of ancestor

The process in which an existing DNA strand is extended continuously in a 5' to 3' direction by activities including the addition of nucleotides to the 3' end of the strand, complementary to an existing template, as part of DNA replication. Leading strand elongation proceeds in the same direction as the replication fork.

Genes annotated directly (3):
- pola1 (polymerase (DNA directed), alpha 1, catalytic subunit): involved in, IBA
- pole (polymerase (DNA directed), epsilon, catalytic subunit): involved in, IBA
- pole3 (polymerase (DNA directed), epsilon 3, accessory subunit): involved in, IBA

Identifier: GO:0006272
Parent terms: is a DNA strand elongation involved in DNA replication
